Trigonocephaly 1
Homo sapiens, Rat Genome Database disease ontology annotations

Identifier: DOID:9008388
Synonyms: TRIGNO1
Parent terms: is a Nonsyndromic Trigonocephaly
Evidence codes: IAGP association of genotype and phenotype

Genes annotated directly (1):
- FGFR1 (fibroblast growth factor receptor 1): IAGP from ClinVar; IAGP from OMIM; IAGP from ClinVar PMID:10861678; 12 more
